# SNX22

Organism: Homo sapiens
Source: miEAA, NPInter mature

microRNAs (43):
- hsa-miR-29a-3p
- hsa-miR-146b-5p
- hsa-miR-29c-3p
- hsa-miR-665
- hsa-miR-7153-5p
- hsa-miR-4262
- hsa-miR-149-3p
- hsa-miR-489-3p
- hsa-miR-185-3p
- hsa-miR-1197
- hsa-miR-342-3p
- hsa-miR-429
- hsa-miR-6884-5p
- hsa-miR-675-3p
- hsa-miR-29b-2-5p
- hsa-miR-376a-3p
- hsa-miR-130a-3p
- hsa-miR-31-5p
- hsa-miR-532-3p
- hsa-miR-200a-5p
- hsa-miR-485-3p
- hsa-miR-758-3p
- hsa-miR-224-5p
- hsa-miR-495-3p
- hsa-miR-4644
- hsa-miR-379-3p
- hsa-miR-200b-5p
- hsa-miR-23c
- hsa-miR-200c-3p
- hsa-miR-5688
- hsa-miR-4306
- hsa-miR-23b-3p
- hsa-miR-23a-3p
- hsa-miR-146a-3p
- hsa-miR-376b-3p
- hsa-miR-27b-3p
- hsa-miR-181b-3p
- hsa-miR-132-3p
- hsa-miR-103a-2-5p
- hsa-miR-141-3p
- hsa-miR-1265
- hsa-miR-6504-3p
- hsa-miR-3064-3p
